microRNA set: glomerulus vasculature development (GO:0072012)
Species: Homo sapiens
Database: miEAA, GO Annotations indirect mature

microRNAs (4):
- hsa-miR-542-3p
- hsa-miR-126-3p
- hsa-miR-145-5p
- hsa-miR-125b-5p
